GO term: DNA-binding transcription factor activity, RNA polymerase II-specific
Species: Arabidopsis thaliana
Database: Gene Ontology annotations
Description: A DNA-binding transcription factor activity that modulates the transcription of specific gene sets transcribed by RNA polymerase II.
Identifier: GO:0000981
Synonyms: RNA polymerase II transcription factor activity, sequence-specific DNA binding; RNA polymerase II transcription factor activity, sequence-specific transcription regulatory region DNA binding; sequence-specific DNA binding RNA polymerase II transcription factor activity
Parent terms: is a DNA-binding transcription factor activity
Child terms with annotated genes: DNA-binding transcription repressor activity, RNA polymerase II-specific (6); DNA-binding transcription activator activity, RNA polymerase II-specific (22)
Aspect: molecular function
Evidence codes: IBA biological aspect of ancestor; IDA direct assay; IEA electronic annotation; IPI physical interaction

Genes annotated directly (8):
- ADAP (ARIA-interacting double AP2 domain protein): enables, IPI with BCCP2 PMID:23243127
- WRKY53 (WRKY family transcription factor): enables, IPI with AT1G25320 PMID:37351601
- GATA11 (GATA transcription factor 11): enables, IDA PMID:42097043
- DI19 (drought-induced 19): enables, IDA PMID:23404561; IBA
- AGL20 (AGAMOUS-like 20): enables, IPI with AT4G34400 PMID:30946745; IBA
- RSL4 (root hair defective 6-like 4): enables, IDA PMID:41721580; IBA
- SPL9 (squamosa promoter binding protein-like 9): enables, IPI with CBF2 PMID:35109794
- WRI4 (Integrase-type DNA-binding superfamily protein): enables, IPI with BCCP2 PMID:23243127

Genes annotated directly: enables, IBA (197):
AG, AGL102, AGL104, AGL105, AGL12, AGL13, AGL14, AGL15, AGL16, AGL17, AGL18, AGL19, AGL21, AGL23, AGL24, AGL28, AGL29, AGL31, AGL42, AGL44, AGL52, AGL57, AGL58, AGL59, AGL6,
AGL61, AGL62, AGL66, AGL67, AGL71, AGL72, AGL78, AGL8, AGL85, AGL91, AP1, AP3, AT1G02750, AT1G03040, AT1G05710, AT1G05805, AT1G10585, AT1G10586, AT1G12540, AT1G22490, AT1G27660, AT1G30670, AT1G31050, AT1G33070, AT1G49830,
AT1G59920, AT1G59930, AT1G61660, AT1G62975, AT1G71200, AT1G72210, AT1G72350, AT2G14760, AT2G20100, AT2G31730, AT2G34820, AT2G41470, AT2G43140, AT2G46810, AT3G05700, AT3G06760, AT3G19500, AT3G20640, AT3G22100, AT3G61950, AT4G01460, AT4G02200, AT4G02880, AT4G05170, AT4G12750,
AT4G20970, AT4G25400, AT4G25410, AT4G29100, AT4G36590, AT4G37435, AT5G26990, AT5G35120, AT5G43175, AT5G51780, AT5G51790, AT5G64980, AT5G65320, ATE2F2, B70, bHLH071, BHLH100, BHLH101, bHLH38, bHLH39, bZIP19, bZIP23, BZIP24, CAL, DEL1,
DEL2, DEL3, DPA, DPB, E2F1, E2F3, FBH1, FBH2, FBH3, FBH4, FLC, FLP, GOA, HRB1, LEC1, LRL1, LRL2, LRL3, MAF1, MAF3, MAF4, MAF5, MYB1, MYB100, MYB105,
MYB109, MYB110, MYB115, MYB117, MYB118, MYB119, MYB25, MYB3R-3, MYB3R-4, MYB3R-5, MYB3R2, MYB52, MYB54, MYB56, MYB64, MYB69, MYB70, MYB73, MYB77, MYB88, MYB98, MYBR1, NF-YA1, NF-YA10, NF-YA2,
NF-YA3, NF-YA4, NF-YA5, NF-YA6, NF-YA7, NF-YA8, NF-YA9, NF-YB1, NF-YB10, NF-YB2, NF-YB3, NF-YB4, NF-YB5, NF-YB6, NF-YB7, NF-YB8, NF-YC1, NF-YC2, NF-YC3, NF-YC4, NF-YC5, NF-YC6, NF-YC7, NF-YC8, NF-YC9,
NFXL1, NFXL2, OCP3, PC-MYB1, PI, PUR ALPHA-1, RHD6, RSL1, RSL2, SEP1, SEP2, SEP3, SEP4, SHA, SHB, SHP1, SHP2, STK, SVP, TT16, UNE12, YY1

Genes annotated directly: enables, IEA (49):
- HB20 (homeobox protein 20)
- HYH (HY5-homolog)
- ANL2 (Homeobox-leucine zipper family protein / lipid-binding START domain-containing protein)
- HB52 (homeobox protein 52)
- HB-1
- HB18 (homeobox-leucine zipper protein 18)
- HB16 (homeobox protein 16)
- HY5 (Basic-leucine zipper (bZIP) transcription factor family protein)
- HDG12 (homeodomain GLABROUS 12)
- HB17 (homeobox-leucine zipper protein 17)
- HB53 (homeobox 53)
- KNAT6 (homeobox protein knotted-1-like 6)
- STM (KNOX/ELK homeobox transcription factor)
- HB-3
- AGL34 (AGAMOUS-like-34)
- HDG1 (homeodomain GLABROUS 1)
- AtHB23 (homeobox protein 23)
- HB4 (homeobox-leucine zipper protein 4)
- GL2 (HD-ZIP IV family of homeobox-leucine zipper protein with lipid-binding START domain-containing protein)
- HDG3 (homeodomain GLABROUS 3)
- HB-2 (homeobox protein 2)
- AGL87 (AGAMOUS-like 87)
- HAT9 (Homeobox-leucine zipper protein family)
- HB-7
- ATML1 (Homeobox-leucine zipper family protein / lipid-binding START domain-containing protein)
- HB5 (homeobox protein 5)
- HAT3 (homeobox-leucine zipper protein 3)
- HAT14 (homeobox leucine zipper protein)
- BLH5 (BEL1-like homeodomain 5)
- HB51 (homeobox 51)
- HB6 (homeobox protein 6)
- AT1G17310 (MADS-box transcription factor family protein)
- HAT22 (Homeobox-leucine zipper protein family)
- ATHB54 (Homeobox-leucine zipper protein family)
- HAT2 (Homeobox-leucine zipper protein 4 (HB-4) / HD-ZIP protein)
- HDG11 (homeodomain GLABROUS 11)
- AT5G49420 (MADS-box transcription factor family protein)
- PDF2
- HB40 (homeobox protein 40)
- ATHB13 (Homeobox-leucine zipper protein family)
- KNAT1 (homeobox knotted-like protein)
- HB21 (homeobox protein 21)
- AGL89 (AGAMOUS-like 89)
- HB-12 (homeobox 12)
- HDG4 (homeodomain GLABROUS 4)
- HAT1 (Homeobox-leucine zipper protein 4 (HB-4) / HD-ZIP protein)
- HB22 (homeobox protein 22)
- KNAT2 (homeobox knotted-like protein)
- HDG2 (homeodomain GLABROUS 2)

Genes annotated directly: enables, IEA; IBA (41):
- AGL103 (AGAMOUS-like 103)
- AGL30 (AGAMOUS-like 30)
- AGL33 (AGAMOUS-like 33)
- AGL36 (AGAMOUS-like 36)
- AGL38 (AGAMOUS-like 38)
- AGL39 (AGAMOUS-like 39)
- AGL43 (AGAMOUS-like 43)
- AGL46 (AGAMOUS-like 46)
- AGL48 (AGAMOUS-like 48)
- AGL49 (AGAMOUS-like 49)
- AGL50 (AGAMOUS-like 50)
- AGL51 (AGAMOUS-like 51)
- AGL53 (AGAMOUS-like 53)
- AGL54 (AGAMOUS-like 54)
- AGL55 (AGAMOUS-like 55)
- AGL56 (AGAMOUS-like-56)
- AGL65 (AGAMOUS-like 65)
- AGL75 (AGAMOUS-like 75)
- AGL76 (AGAMOUS-like 76)
- AGL77 (AGAMOUS-like 77)
- AGL80 (AGAMOUS-like 80)
- AGL81 (AGAMOUS-like 81)
- AGL82 (AGAMOUS-like 82)
- AGL83 (AGAMOUS-like 83)
- AGL86 (AGAMOUS-like 86)
- AGL90 (AGAMOUS-like 90)
- AGL92 (AGAMOUS-like 92)
- AGL93 (AGAMOUS-like 93)
- AGL94 (AGAMOUS-like 94)
- AGL96 (AGAMOUS-like 96)
- AGL97 (AGAMOUS-like 97)
- AGL98 (AGAMOUS-like 98)
- AGL99 (AGAMOUS-like 99)
- AT1G48150 (MADS-box transcription factor family protein)
- AT3G05860 (MADS-box transcription factor family protein)
- AT5G26865 (AGAMOUS-like MADS-box protein)
- AT5G27810 (MADS-box transcription factor family protein)
- AT5G27944 (MADS-box transcription factor family protein)
- AT5G38620 (MADS-box transcription factor family protein)
- AT5G55690 (MADS-box transcription factor family protein)
- PHE1 (MADS-box transcription factor family protein)

Complexes and other annotated entities (1):
- Evening Complex: enables, IDA PMID:21753751

Further genes annotated to more specific terms (16):
AT1G62970, AT2G01710, AT2G33620, AT3G04590, AT4G11930, AT4G11940, AT4G38065, AT5G05800, AT5G09540, CDF1, EIP9, EMB1789, FHY3, MNP, SOB3, SUVH1
